adherens junction organization
Gallus gallus, Gene Ontology annotations

A process that is carried out at the cellular level which results in the assembly, arrangement of constituent parts, or disassembly of an adherens junction. An adherens junction is a cell-cell junction composed of the epithelial cadherin-catenin complex at which the cytoplasmic face of the plasma membrane is attached to actin filaments.

Identifier: GO:0034332
Synonyms: adherens junction organisation
Parent terms: is a cell-cell junction organization
Child terms with annotated genes: adherens junction assembly (6); adherens junction maintenance (5)
Aspect: biological process
Evidence codes: IBA biological aspect of ancestor; IEA electronic annotation

Genes annotated directly (4):
- ADAM10 (ADAM metallopeptidase domain 10): involved in, IEA
- CDH1 (cadherin 1): involved in, IBA; IEA
- CDH5 (cadherin 5): involved in, IBA; IEA
- EPHA4 (EPH receptor A4): involved in, IEA

Genes annotated directly: involved in, IBA (20):
- CDH19 (cadherin 19)
- LOC414835 (cHz-cadherin)
- CDH15 (cadherin 15)
- CDH8 (cadherin 8)
- CDH3 (cadherin 3)
- CDH20 (cadherin 20, type 2)
- CDH7 (cadherin 7)
- CSK (C-terminal Src kinase)
- CDH11 (cadherin 11)
- CDHR1 (cadherin related family member 1)
- CDH13 (cadherin 13)
- CDH22 (cadherin 22)
- CDH4 (cadherin 4)
- CDH6 (cadherin 6)
- CDH10 (cadherin 10)
- CDH9 (cadherin 9)
- CDH12 (cadherin 12)
- CDH2 (cadherin 2)
- CDHR5 (cadherin related family member 5)
- CDH17 (cadherin 17)

Further genes annotated to more specific terms (11):
AFDN, C1orf106, CTNNB1, FERMT2, JAM3, KIFC2, PAK2, PLEKHA7, TBCD, VCL, ZNF703
